pharynx cancer
Homo sapiens, Harmonizome dataset DISEASES Text-mining Gene-Disease Association Evidence Scores

A gastrointestinal system cancer that is located_in the pharyx. (Human Disease Ontology, DOID_0060119)

Set type: disease
Association: gene-disease associations from automated text-mining of biomedical literature
Measurement: association by text-mining

Genes (601):
CDKN2A CD6 MMP8 TP53 EGFR GP5 SERPINB3 DELEC1 VPS37A NAE1 B4GALT5 GNB1L EREG RRM2B EIF4A1 CCND1 SCN10A CENPH CDH1 PART1 SMUG1 NEIL2 UMPS MDM4 LVRN
SSNA1 TUBE1 IFIT3 ANKRD11 PRKAA2 LGALS7B PIK3CA LRIG2 TYMP OAF PMAIP1 AREG ITGA2 RND3 ONECUT3 RRM2 PRAMEF20 ART1 GP6 TRRAP SLC10A1 NEIL1 AMY1B AMY1C AMY1A
ERCC4 POLD1 GSTP1 MET NPY1R TWIST2 LRIG1 GSTM1 LIF ZNF135 ALB SLC5A7 LGALS8 MIR107 CDH2 RBBP4 CRTC1 TWIST1 IGLV3-10 IFIT1 CLPTM1L IFITM1 MAML2 TP73 SMC1B
XRCC2 FGF7 SHC2 IGF1R CD44 NPTXR ALS2 BIRC5 INTS11 SNAI2 STMN1 GSTA3 GSTA2 GSTA4 GSTA1 MTOR ARHGEF16 SNAI1 FDFT1 AKT1 KRT15 BBC3 LSS GSTM3 FHIT
ENG ASPN CNN1 CDC25B MTA1 GYPA DLL1 MVP MYBL2 BAX SETD1A GSTT1 GSTT4 PPP4C MDM2 LGALS7 APP AVP RCC1 MIR146A CD22 ETS2 CKB MIR210 ERCC1
MLXIPL PHB1 LDHC DAP JUN PDLIM7 CD79A BRD7 OSCP1 CFAP45 CDKN1A HLA-A TMEM8B GOLIM4 RASSF1 COLQ MMP9 ZMYND10 CASP3 CETN1 BMI1 GLYR1 BPIFA1 BCL2 NOLC1
HLA-C STAT3 PPP1R11 DMBT1 CLCN3 ZBTB6 ZSCAN22 SMDT1 ZNF544 TMED7 MMP2 ANAPC16 SFN ELANE NANOG RBMS3 TKTL2 EZR NUP153 RPL31 VEGFA TIAM1 PCNA RARRES1 CCNB1
PIGR PTGS2 CDK4 NICN1 COX7B2 PPP1R10P1 CYP2E1 MANEA HLA-F HCG4P11 FOLR1 VWA5A MYC XRCC1 ZFAND5 IKBIP CHEK1 COL18A1 ADAMTS9 AP5M1 BRD2 OR2H1 E2F6 UBAP1 TERT
NOTCH1 PNMA6A CYP4F12 CHFR BRD3 EZH2 PFDN1 RSRC1 COPS5 SH2D1A CADM1 DLC1 ETS1 CXCL8 HNRNPK RPS27 ID1 TKTL1 BCL2L12 SATB1 ASB1 RAB36 RECK DLEC1 LUC7L3
N4BP2 IL10 PLAAT3 CDC37L1 CDK2 RASSF4 PLEKHG6 FASLG ANXA5 HACD2 FOLR2 SOX2 ZNF608 CD4 HIF1A MMP19 CYP2F1 PARP1 ANKRD12 CSE1L IGKV3-20 CXCR4 COX5A CASP9 ABCG2
SKIL FOS TSPO CR2 NFKBIA TRADD BCAT1 LTF HRAS PEBP1 CCNA1 PFN2 MMP1 KRT13 ATM EGR1 RPS27L H2AX HSP90B1 USP7 NGRN AVIL VIL1 CETN2 ABCC11
TEN1 TMBIM4 CDK6 TP53BP1 ITGA9 TOB2 PRKDC MAPK8 ZNF79 MIPOL1 HNRNPH3 ANXA1 AP3D1 BTG1 CDK1 DICER1 RPL27 EIF4EBP1 E2F3 BCL2L1 CCNH CD40 GTF3C1 GPR160 ICAM1
SRSF1 TNFAIP2 JAK3 BCL3 PTEN ERP29 RALY RPL21 VEGFC MIR184 RAD51B TNF AIM2 KRT19 CRIP2 ZMYND11 DNMT3B CLMN FOXN4 MMP3 WEE1 HPD EIF4E LARS2 PRR13
TMBIM6 ZRANB2 PCDH10 FLOT2 DAPK1 HLA-B CTSD BIRC2 TEX101 LSM2 SLC25A21 B2M RPS28 LGALS1 RPL22 TUSC2 FDPS C1R CCNO ERVW-1 LTBR HSPA4 INCA1 RIGI SORCS3
SLC29A1 S100A2 FSCN3 ABCB1 LGALS9 FSCN1 CMC2 IL1A CREB5 AIFM1 PTN PLAAT1 CASP8 HLA-E TOP2A IL16 ABCC5 TRAF1 ECH1 SKP2 IL2RA IL18 PDIA5 FSCN2 ZNF674
UBP1 ERBB2 IL2 RFK DROSHA NDUFA5 TRIP6 MAPK9 PRR4 COX7B TPST1 SPP1 DHRS3 ADH1B HLA-DPA1 MINK1 MIF TOP3A SRPK2 CACNA2D3 MAPK11 SP1 CYB5R2 CDK7 MIR17
DNMT1 FAIM TMEM53 C8orf33 UBE2C MAN2C1 WIF1 PCBP1 LGALS3 FNDC3A C1S KIF22 CRIP1 GTF2H1 CFB NUDC CDH19 XRCC6 PTTG1 CCNG1 ABCC2 CENPF EIF2AK3 DNTT CXXC4
KRT18 RASSF6 PINX1 PSMC4 DBF4 NBPF10 RFXANK ABCC3 ALPG ALPP HSP90AB1 CCND2 ALPL BCL2A1 SRC UPRT STAT1 TRAF3 TBL1XR1 RAD23B RELB ANXA3 IGHV3-30 CD83 ALDH2
HPSE SPARC TKT IRF8 NCAM1 SIAH1 MAPRE1 MIRLET7C PDPK1 CASP4 SLC35B4 PDCD4 PPP1R10 GNG8 ADAMTS18 CSTA TNFSF10 IGHG2 GLYATL1 ABO CANX RPL32 HELZ ITIH4 DUT
EIF4G1 WNT5A KLF4 MYB CMTM6 NLK CCR7 NBL1 IRF2 HLA-DMB RABAC1 DIABLO FGD4 PTPRC MMP11 CD80 NPRL2 SLPI FLT4 ZNF266 AMFR MMP14 CHMP2A TLR3 VRK2
LRIG3 LTO1 LRRC4 LIPI CTNNB1 BIRC3 CXCL12 LDLRAP1 RAD23A SP3 RFC2 STUB1 RCN1 PIGF SLCO1B3 ZNF423 EFEMP1 LIFR KLRK1 FTSJ1 DUSP6 UGT8 DAAM2 CD86 IVL
GALNT1 PLXND1 HOXA2 PSMB9 TOP1 LAMC2 FXYD5 ME1 TRPM7 MMP12 RAD54L CXCL5 F12 PDGFA ASS1 CD34 ASXL1 SART1 DVL3 CA9 STK24 RRAD SNRNP70 TRH TYMS
NFE2 HLA-DPB1 MX1 LEF1 MIR203A CXCR6 GNAT1 XRCC3 CLEC4C HACL2 INPP4B FGR NR0B2 ROS1 SIVA1 RACK1 RBL2 LINC00207 TGFB1 PROM1 CD24 UBE2A ZNF365 CACNA2D2 ADAMTS2
ULBP2 PCCA EML1 DLL4 THAP3 CACYBP STAT2 DSP CD27 CDC42 PGC NGFR EPHX1 IFIT2 LATS2 MAPRE2 SYK RUNX3 CDK2AP1 XIAP FABP3 CDK9 IL6 MST1R WNT2B
NDUFS4
